Relations of Homo sapiens ZFY in curated interaction databases, through Pathway Commons

ZFY interacts with BRD3 (BioGRID) [PMID 30554943]; CACNB3 (IntAct/BioGRID) [PMID 28514442, 33961781]; CCL22 (IntAct) [PMID 33179750]; DMRT3 (IntAct/BioGRID) [PMID 32296183]; IL31 (IntAct) [PMID 33179750]; KAT14 (IntAct/BioGRID) [PMID 32296183]; L3MBTL2 (IntAct/BioGRID) [PMID 26871637, 32296183]; MEN1 (BioGRID) [PMID 35850772]; NSD1 (IntAct/BioGRID) [PMID 28514442, 33961781]; RNF2 (BioGRID) [PMID 24457600]; ZBTB9 (IntAct/BioGRID) [PMID 20211142]; ZFX (IntAct/BioGRID) [PMID 28514442, 33961781].